ALNR
Caenorhabditis elegans, Alliance of Genome Resources curated wild-type expression

Neuron associated with ALM

Identifier: WBbt:0003937
Parent terms: is a lumbar right ganglion neuron; is a ALN

Genes expressed here (56):
- acr-5 (Acetylcholine receptor subunit alpha-type acr-5): (Nematoda Life Stage, in situ reporter) PMID:33378642
- ahr-1 (Aryl hydrocarbon receptor protein 1): (Nematoda Life Stage, in situ reporter) PMID:15136141
- ast-1 (Transcription factor ast-1): (Nematoda Life Stage, in situ reporter) PMID:16584723
- C15C8.4 (Alpha-2-macroglobulin RAP C-terminal domain-containing protein): (Nematoda Life Stage, in situ reporter) PMID:33378642; (Nematoda Life Stage, in situ reporter) PMID:24098140
- cam-1 (Tyrosine-protein kinase receptor cam-1): (Nematoda Life Stage, in situ reporter) PMID:10556063
- ceh-100 (Homeobox domain-containing protein): (L4 larva Ce, expression assay) PMID:32814896
- ceh-18 (Homeobox protein ceh-18;POU domain protein): (L4 larva Ce, in situ reporter) PMID:32814896
- ceh-21 (Homeobox protein ceh-21): (L4 larva Ce, in situ reporter) PMID:32814896
- ceh-30 (Homeobox protein ceh-30): (L4 larva Ce, in situ reporter) PMID:32814896
- ceh-38 (Homeobox protein ceh-38;One cut domain family member): (L4 larva Ce, in situ reporter) PMID:32814896
- ceh-39 (Homeobox protein ceh-39): (L4 larva Ce, in situ reporter) PMID:32814896
- ceh-41 (Homeobox domain-containing protein): (L4 larva Ce, in situ reporter) PMID:32814896
- ceh-44 (Homeobox protein cut-like ceh-44): (L4 larva Ce, expression assay) PMID:32814896
- ceh-48 (One cut domain family member): (L4 larva Ce, in situ reporter) PMID:32814896
- ceh-58 (Homeobox domain-containing protein): (L4 larva Ce, expression assay) PMID:32814896
- ceh-74 (Homeobox domain-containing protein): (L4 larva Ce, in situ reporter) PMID:32814896
- ceh-82 (Homeobox domain-containing protein): (L4 larva Ce, in situ reporter) PMID:32814896
- ceh-88 (Homeobox domain-containing protein): (L4 larva Ce, in situ reporter) PMID:32814896
- ceh-89 (Homeodomain-only protein): (L4 larva Ce, expression assay) PMID:32814896
- che-7 (Innexin): (Nematoda Life Stage, in situ reporter) PMID:19621339
- cho-1 (High-affinity choline transporter 1): (Nematoda Life Stage, in situ reporter) PMID:26705699; (Nematoda Life Stage, in situ reporter) PMID:33378642
- dgn-1 (Dystroglycan 1): (Nematoda Life Stage, in situ reporter) PMID:22275151
- dop-1 (Dopamine receptor 1): (Nematoda Life Stage, in situ reporter) PMID:14568548
- eat-20 (Abnormal pharyngeal pumping eat-20): (Nematoda Life Stage, immunohistochemistry) PMID:10655217; (Nematoda Life Stage, in situ reporter) PMID:10655217
- egl-2 (Potassium voltage-gated channel protein eag): (Nematoda Life Stage, in situ reporter) PMID:10559392
- egl-36 (Potassium voltage-gated channel protein egl-36): (Nematoda Life Stage, in situ reporter) PMID:9247271
- exc-7 (RRM domain-containing protein): (newly molted young adult hermaphrodite Ce, expression assay) PMID:32550450
- flp-34 (FMRF-Like Peptide): (Nematoda Life Stage, in situ reporter) PMID:32576621
- gcy-35 (Guanylate cyclase domain-containing protein;Soluble guanylate cyclase gcy-35): (Nematoda Life Stage, in situ reporter) PMID:15203005; (Nematoda Life Stage, in situ reporter) PMID:33378642; 1 more
- gpa-10 (Guanine nucleotide-binding protein alpha-10 subunit): (Nematoda Life Stage, in situ reporter) PMID:10192394
- inx-3 (Innexin-3): (Nematoda Life Stage, in situ reporter) PMID:19621339
- inx-7 (Innexin;Innexin-7): (Nematoda Life Stage, in situ reporter) PMID:19621339
- lad-2 (Ig-like domain-containing protein;Neuroglian): (Nematoda Life Stage, in situ reporter) PMID:18195110; (Nematoda Life Stage, in situ reporter) PMID:33378642; 1 more
- lgc-55 (Ligand-Gated ion Channel): (Nematoda Life Stage, in situ reporter) PMID:19477154
- lim-4 (LIM/homeobox protein lim-4): (Nematoda Life Stage, in situ reporter) PMID:33378642
- lin-41 (Protein lin-41): (Nematoda Life Stage, expression assay) PMID:35622497
- mec-1 (BPTI/Kunitz inhibitor domain-containing protein;CRE-MEC-1 protein;Papilin): (Nematoda Life Stage, in situ reporter) PMID:15572111
- mpz-1 (PDZ domain-containing protein): (Nematoda Life Stage, in situ reporter) PMID:16890216
- npr-10 (G-protein coupled receptors family 1 profile domain-containing protein): (Nematoda Life Stage, in situ reporter) PMID:34465863
- odr-2 (Homolog of Odr-2 (Two);Protein quiver;Protein sleepless): (Nematoda Life Stage, in situ reporter) PMID:11139503
- poml-1 (PON (paraoxonase) and MEC-6 Like): (Nematoda Life Stage, in situ reporter) PMID:26941331
- pxf-1 (Rap guanine nucleotide exchange factor;Rap guanine nucleotide exchange factor 2): (Nematoda Life Stage, in situ reporter) PMID:15525675
- ser-2 (G-protein coupled receptors family 1 profile domain-containing protein;Tyramine receptor Ser-2): (Nematoda Life Stage, in situ reporter) PMID:19477154; (Nematoda Life Stage, in situ reporter) PMID:33378642; 2 more
- sng-1 (Synaptogyrin homolog 1): (Nematoda Life Stage, in situ reporter) PMID:21689733
- srg-31 (Serpentine receptor class gamma-31): (Nematoda Life Stage, in situ reporter) PMID:29293491
- srm-1 (Serpentine Receptor, class M): (Nematoda Life Stage, in situ reporter) PMID:29293491
- syg-2 (Nephrin;Synaptogenesis protein syg-2): (Nematoda Life Stage, in situ reporter) PMID:19341471
- tol-1 (TIR domain-containing protein): (Nematoda Life Stage, in situ reporter) PMID:11516642
- unc-103 (Cyclic nucleotide-binding domain-containing protein;Potassium voltage-gated channel unc-103): (Nematoda Life Stage, in situ reporter) PMID:12684455
- unc-17 (Vesicular acetylcholine transporter unc-17): (Nematoda Life Stage, in situ reporter) PMID:26705699
- unc-32 (V-type proton ATPase 116 kDa subunit a 1): (Nematoda Life Stage, in situ reporter) PMID:11110798
- unc-36 (Voltage-dependent calcium channel unc-36): (Nematoda Life Stage, in situ reporter) PMID:16838374
- unc-47 (Vesicular GABA transporter): (Nematoda Life Stage, in situ reporter) PMID:27740909
- unc-53 (Adapter protein unc-53;Calponin-homology (CH) domain-containing protein): (Nematoda Life Stage, in situ reporter) PMID:12091307
- unc-73 (CRAL-TRIO domain-containing protein;DH domain-containing protein;Rho guanine nucleotide exchange factor 26;Triple functional domain protein): (Nematoda Life Stage, in situ reporter) PMID:16140983
- unc-86 (Transcription factor unc-86): (Nematoda Life Stage, immunohistochemistry) PMID:2257628; (Nematoda Life Stage, in situ reporter) PMID:33378642; 1 more
